# glutamate secretion (GO:0014047)

Organism: Rattus norvegicus
Source: miEAA, GO Annotations indirect mature

microRNAs (7):
rno-let-7d-5p, rno-miR-1-3p, rno-miR-10b-5p, rno-miR-124-3p, rno-miR-134-5p, rno-miR-206-3p, rno-miR-376b-5p
